Organism: Arabidopsis thaliana
Source: Gene Ontology annotations
Aspect: cellular component
Evidence codes: IBA biological aspect of ancestor; IEA electronic annotation; ISS sequence or structural similarity; TAS traceable author statement

Genes annotated directly (8):
- SCAR2: part of, TAS PMID:15659634; TAS PMID:18424615; ISS PMID:16006582
- PIR121 (transcription activator): part of, TAS PMID:15296761; IBA
- GRL (transcription activator): part of, TAS PMID:15296761; IBA
- BRK1 (BRICK1): part of, TAS PMID:15653407; IEA; IBA
- WAVE2: part of, TAS PMID:18424615
- AT2G34150: part of, TAS PMID:18424615
- SCAR4: part of, TAS PMID:18424615
- ABIL1 (ABI-1-like 1): part of, TAS PMID:15659634

GO term: SCAR complex
A pentameric complex that includes orthologues of human PIR121, Nap1, Abi, SCAR, and HSPC300 and regulates actin polymerization and/or depolymerization through small GTPase mediated signal transduction.
Identifier: GO:0031209
Synonyms: WAVE complex; WAVE regulatory complex
Parent terms: is a protein-containing complex; part of cytoplasm
